Set: keratocyte - Eye
Species: Homo sapiens
Database: Enrichr library HuBMAP ASCTplusB augmented 2022
Set type: marker genes of a cell type
Resource: https://hubmapconsortium.github.io/ccf-asct-reporter/

Genes (101):
AC243587.1, ADAM33, ADAMTS12, ADAMTS15, ADAMTS2, ADAMTSL1, AK4P1, ANGPT1, ANGPTL2, AOX1, AR, BMPER, BRINP1, CACNA1C, CADM3, CDH11, CEMIP, CEND1, CICP14, CLMP, CMKLR1, COL21A1, COL3A1, COL6A2, COL6A3,
COL8A2, CPZ, CRISPLD2, CTAGE7P, CTC-281F24.5, CTD-2623N2.3, CXCL12, DCN, DKK2, EFEMP1, ELN, EMILIN1, EMX2, EYA4, FAT4, FBLN1, FBLN2, FBN1, FGF14, FIBIN, FMO2, GLT8D2, GSTM5, HMGN2P5, IGFBP5,
IGSF10, IRAK3, ISLR, ITGBL1, JCAD, LAMA2, LPAR1, LUM, MFAP4, MN1, MRC2, MXRA5, MXRA8, NDNF, NID2, NPR3, OLFML2B, OSR1, PCDH18, PCOLCE, PDE1A, PDGFRA, PDGFRB, PID1, PKD1P5,
PLPP3, POSTN, PRDM6, PRRX1, PRRX2, PTGER2, RCN3, ROR1, RP11-152F13.13, RP11-219A15.1, RP11-958N24.1, RP5-966M1.6, RSPO1, SIX2, SLIT3, SMAD6, SMIM43, SULF1, SVEP1, TBC1D3B, TBX18, THRB, TMEM100, TWIST1, VIT,
ZFHX4
